Myoclonic Absence Epilepsy
Homo sapiens, DisGeNET, curated associations

UMLS: C0393703
Class: Disease or Syndrome

Associated genes (8):
- PMP22 (peripheral myelin protein 22): score 0.30; CTD; 1 papers
- POMC (proopiomelanocortin): score 0.30; CTD; 1 papers
- SCN1A (sodium voltage-gated channel alpha subunit 1): score 0.30; CTD; 1 papers
- SCN9A (sodium voltage-gated channel alpha subunit 9): score 0.30; CTD; 0 papers
- STXBP1 (syntaxin binding protein 1): score 0.30; CTD; 1 papers
- RAPGEF2 (Rap guanine nucleotide exchange factor 2): score 0.30; CTD; 1 papers
- TNRC6A (trinucleotide repeat containing adaptor 6A): score 0.30; CTD; 1 papers
- SAMD12 (sterile alpha motif domain containing 12): score 0.30; CTD; 1 papers
